MAL2 (Homo sapiens): relations recorded in curated interaction databases

MAL2 interacts with ABCG8 (BioGRID) [PMID 21988832]; AQP6 (IntAct/BioGRID) [PMID 32296183]; ARFIP2 (IntAct/BioGRID) [PMID 25416956, 32296183]; ARL13B (IntAct/BioGRID) [PMID 32296183]; ATP4A (BioGRID) [PMID 17255364]; ATP6V0E1 (IntAct/BioGRID) [PMID 32296183]; CASP6 (IntAct) [PMID 32814053]; CD160 (IntAct/BioGRID) [PMID 32296183]; CD68 (IntAct/BioGRID) [PMID 32296183]; CFTR (IntAct) [PMID 31324722]; COQ8A (IntAct/BioGRID) [PMID 32296183]; CREB3 (BioGRID) [PMID 21516116]; CREB3L1 (IntAct/BioGRID) [PMID 32296183]; ECPAS (IntAct/BioGRID) [PMID 32296183]; ELAVL1 (BioGRID) [PMID 19322201]; ESR2 (BioGRID) [PMID 29509190]; FAM3A (IntAct/BioGRID) [PMID 25416956]; GAD1 (IntAct/BioGRID) [PMID 26871637, 32296183]; GAD2 (IntAct/BioGRID) [PMID 25416956, 32296183]; GJB1 (IntAct/BioGRID) [PMID 32296183]; GPR152 (IntAct/BioGRID) [PMID 32296183]; HNF4A (BIND) [PMID 14988562]; HSFX1 (IntAct/BioGRID) [PMID 32296183]; HSFX2 (IntAct/BioGRID) [PMID 32296183]; LAMP2 (IntAct) [PMID 32814053].
MAL2 interacts with MIEF1 (IntAct) [PMID 32296183]; MRM1 (IntAct/BioGRID) [PMID 32296183]; MTERF3 (IntAct/BioGRID) [PMID 32296183]; MUC1 (IntAct/BioGRID) [PMID 32296183]; MYG1 (IntAct) [PMID 32296183]; NDRG4 (IntAct/BioGRID) [PMID 26871637, 32296183]; NFAM1 (IntAct/BioGRID) [PMID 32296183]; PBX3 (IntAct/BioGRID) [PMID 25416956, 32296183]; PIMREG (IntAct/BioGRID) [PMID 26871637]; PITPNC1 (IntAct/BioGRID) [PMID 32296183]; POLL (IntAct/BioGRID) [PMID 32296183]; PPP1CA (IntAct/BioGRID) [PMID 22321011]; PTPN9 (IntAct/BioGRID) [PMID 25416956, 31515488]; RAB37 (IntAct/BioGRID) [PMID 25416956]; REEP4 (IntAct/BioGRID) [PMID 32296183]; RETREG3 (IntAct/BioGRID) [PMID 32296183]; S100B (IntAct/BioGRID) [PMID 26871637]; SCN3B (IntAct/BioGRID) [PMID 32296183]; SGK1 (IntAct/BioGRID) [PMID 32296183]; SH3GL1 (IntAct/BioGRID) [PMID 25416956, 32296183]; SH3GLB1 (IntAct/BioGRID) [PMID 32296183, 32814053]; SHMT2 (IntAct/BioGRID) [PMID 26871637]; SLC35C2 (IntAct/BioGRID) [PMID 32296183]; STK16 (BioGRID) [PMID 25084525]; SUCLA2 (IntAct/BioGRID) [PMID 32296183].
MAL2 interacts with TARS2 (IntAct) [PMID 32296183]; TBRG4 (IntAct/BioGRID) [PMID 25416956]; THAP4 (IntAct/BioGRID) [PMID 32296183]; TMEM14B (IntAct/BioGRID) [PMID 32296183]; TPD52 (BIND/IntAct/BioGRID/HPRD) [PMID 11549320, 16631610]; TPD52L1 (BIND/BioGRID/HPRD) [PMID 11549320]; TPD52L2 (BIND/HPRD) [PMID 11549320]; TTPA (IntAct/BioGRID) [PMID 32296183]; TUBB (IntAct/BioGRID) [PMID 25416956]; VARS2 (IntAct/BioGRID) [PMID 25416956].